# quinolinic acid

Organism: Homo sapiens
Source: DSigDB
Evidence: PubChem bioassay activity

Targets (8):
- BAZ2B (bromodomain adjacent to zinc finger domain 2B): Potency 6.3096 uM
- CBFB (core-binding factor subunit beta): Potency 14.1254 uM
- RUNX1 (RUNX family transcription factor 1): Potency 14.1254 uM
- TACC3 (transforming acidic coiled-coil containing protein 3)
- ARNT (aryl hydrocarbon receptor nuclear translocator)
- GAPDH (glyceraldehyde-3-phosphate dehydrogenase)
- SENP8 (SUMO peptidase family member, NEDD8 specific)
- EHMT2 (euchromatic histone lysine methyltransferase 2): Potency 1.5849 uM; Potency 3.5481 uM
